# TGBC24TKB

Organism: Homo sapiens
Source: Harmonizome dataset Sanger Dependency Map Cancer Cell Line Proteomics
Set type: cell line
Association: gene-cell line associations by differential expression of genes across cell lines
Measurement: protein expression by mass spectrometry

cell line derived from Biliary Tract Carcinoma Metastasis (Cell Model Passports, SIDM00267)

Higher abundance (99):
- ANKRD13A (ankyrin repeat domain 13A)
- PDF (peptide deformylase, mitochondrial)
- CHML (CHM like Rab escort protein)
- VAPA (VAMP associated protein A)
- VMA22 (vacuolar ATPase assembly factor VMA22)
- PHF23 (PHD finger protein 23)
- STARD10 (StAR related lipid transfer domain containing 10)
- TSLIG1 (tRNA splicing ligase complex subunit 1)
- PGD (phosphogluconate dehydrogenase)
- DRD2 (dopamine receptor D2)
- MTHFS (methenyltetrahydrofolate synthetase)
- TXNRD1 (thioredoxin reductase 1)
- PDZD8 (PDZ domain containing 8)
- SNX24 (sorting nexin 24)
- GCLC (glutamate-cysteine ligase catalytic subunit)
- NAMPT (nicotinamide phosphoribosyltransferase)
- GRIPAP1 (GRIP1 associated protein 1)
- RAB10 (RAB10, member RAS oncogene family)
- CDYL (chromodomain Y like)
- RUFY3 (RUN and FYVE domain containing 3)
- ABCC1 (ATP binding cassette subfamily C member 1 (ABCC1 blood group))
- UGDH (UDP-glucose 6-dehydrogenase)
- ME1 (malic enzyme 1)
- RPS10P5 (ribosomal protein S10 pseudogene 5)
- NLN (neurolysin)
- ARMC8 (armadillo repeat containing 8)
- AKR1D1 (aldo-keto reductase family 1 member D1)
- ETFB (electron transfer flavoprotein subunit beta)
- GCLM (glutamate-cysteine ligase modifier subunit)
- RACGAP1 (Rac GTPase activating protein 1)
- DMAP1 (DNA methyltransferase 1 associated protein 1)
- NQO1 (NAD(P)H quinone dehydrogenase 1)
- CSNK1A1 (casein kinase 1 alpha 1)
- AUP1 (AUP1 lipid droplet regulating VLDL assembly factor)
- ACOT13 (acyl-CoA thioesterase 13)
- GSPT1 (G1 to S phase transition 1)
- RBM27 (RNA binding motif protein 27)
- IDH1 (isocitrate dehydrogenase (NADP(+)) 1)
- CLDN7 (claudin 7)
- PIP4P1 (phosphatidylinositol-4,5-bisphosphate 4-phosphatase 1)
- MYO7A (myosin VIIA)
- FECH (ferrochelatase)
- HOOK3 (hook microtubule tethering protein 3)
- CES1 (carboxylesterase 1)
- TXN (thioredoxin)
- CLN6 (CLN6 transmembrane ER protein)
- CHMP2A (charged multivesicular body protein 2A)
- THOC7 (THO complex subunit 7)
- ATPAF2 (ATP synthase mitochondrial F1 complex assembly factor 2)
- NUSAP1 (nucleolar and spindle associated protein 1)
- TP53I3 (tumor protein p53 inducible protein 3)
- ETFA (electron transfer flavoprotein subunit alpha)
- CUL4A (cullin 4A)
- SLC67A1 (solute carrier family 67 member 1)
- CEBPZ (CCAAT enhancer binding protein zeta)
- CEACAM6 (CEA cell adhesion molecule 6)
- MIER1 (MIER1 transcriptional regulator)
- ARHGAP30 (Rho GTPase activating protein 30)
- PTBP3 (polypyrimidine tract binding protein 3)
- ABLIM1 (actin binding LIM protein 1)
- GSTP1 (glutathione S-transferase pi 1)
- RSL1D1 (ribosomal L1 domain containing 1)
- NT5C3A (5'-nucleotidase, cytosolic IIIA)
- HSD3B1 (hydroxy-delta-5-steroid dehydrogenase, 3 beta- and steroid delta-isomerase 1)
- LOC105369341 (uncharacterized LOC105369341)
- NUP88 (nucleoporin 88)
- RABGAP1 (RAB GTPase activating protein 1)
- NUP35 (nucleoporin 35)
- CPLX2 (complexin 2)
- TBC1D10B (TBC1 domain family member 10B)
- CBR3 (carbonyl reductase 3)
- TCOF1 (treacle ribosome biogenesis factor 1)
- ALDH3A2 (aldehyde dehydrogenase 3 family member A2)
- ACO1 (aconitase 1)
- CWC22 (CWC22 spliceosome associated protein)
- EPHX1 (epoxide hydrolase 1)
- ALDH1A1 (aldehyde dehydrogenase 1 family member A1)
- IVD (isovaleryl-CoA dehydrogenase)
- IGSF8 (immunoglobulin superfamily member 8)
- GNAS (GNAS complex locus)
- TRAPPC2L (trafficking protein particle complex subunit 2L)
- CMBL (carboxymethylenebutenolidase homolog)
- ATL2 (atlastin GTPase 2)
- LRCH2 (leucine rich repeats and calponin homology domain containing 2)
- GSR (glutathione-disulfide reductase)
- ABCC3 (ATP binding cassette subfamily C member 3)
- RANBP9 (RAN binding protein 9)
- AKR1B10 (aldo-keto reductase family 1 member B10)
- SQSTM1 (sequestosome 1)
- SRXN1 (sulfiredoxin 1)
- PRC1 (protein regulator of cytokinesis 1)
- COA3 (cytochrome c oxidase assembly factor 3)
- DTYMK (deoxythymidylate kinase)
- CBR1 (carbonyl reductase 1)
- G6PD (glucose-6-phosphate dehydrogenase)
- UGT1A6 (UDP glucuronosyltransferase family 1 member A6)
- TALDO1 (transaldolase 1)
- AKR1C3 (aldo-keto reductase family 1 member C3)
- TKT (transketolase)

Lower abundance (100):
ADGRE5, AFG2A, ALDH1B1, APLF, APPL1, ARHGEF2, ARID1B, ARK2N, ARRB1, ATAD5, BAP1, C1orf122, CCSER2, CEP76, CHMP6, CKB, CLN5, COX19, CSNK2A1, CTH, CYCS, DCC, DDR1, DHX16, DLGAP4,
DOK1, EIF2B3, ENOPH1, EXOC6B, FASTKD2, FCHSD2, FLI1, FMR1, FYTTD1, GATA6, GRSF1, HCCS, HLA-C, HMGN5, IGF2R, IPO8, ISYNA1, ITGB8, KLF16, LAMTOR1, LPXN, MAP7D1, MAZ, MICB, MIX23,
MMP27, MSN, NAA20, NISCH, NUCB2, OSBP2, OTULIN, PARS2, PCLO, PCOLCE, PEX11B, PHAX, PNPLA6, POLG, POLR2D, POLR3E, PPP1R18, PTP4A1, PYM1, RAP1GDS1, RDH14, RFC1, RFX1, RNF149, RNY3P2,
SCP2, SEMA3C, SEPHS2, SLC16A7, SLC39A11, SNAPIN, SNX15, SRBD1, SRP19, STK39, STX6, SZRD1, TBCD, TFB1M, TRIM72, TRMT2A, TXNDC15, UCP1, UHRF2, USF1, USO1, WDFY1, ZNF24, ZNF692, ZNHIT2

Link: https://cellmodelpassports.sanger.ac.uk/passports/SIDM00267
